Set: LINC02226
Species: Homo sapiens
Database: Enrichr library lncHUB lncRNA Co-Expression
Set type: genes whose expression correlates most with the named gene across public RNA-seq samples
Resource: https://amp.pharm.mssm.edu/lnchub/

Genes (100):
- AKAP6 (A-kinase anchoring protein 6)
- APBA2 (amyloid beta precursor protein binding family A member 2)
- APBB1 (amyloid beta precursor protein binding family B member 1)
- APC2 (APC regulator of Wnt signaling pathway 2)
- ARNT2 (aryl hydrocarbon receptor nuclear translocator 2)
- ASTN1 (astrotactin 1)
- BAALC (BAALC binder of MAP3K1 and KLF4)
- BCAN (brevican)
- C12orf76 (chromosome 12 open reading frame 76)
- CACNG7 (calcium voltage-gated channel auxiliary subunit gamma 7)
- CERS1 (ceramide synthase 1)
- CLASP2 (cytoplasmic linker associated protein 2)
- CLIP2 (CAP-Gly domain containing linker protein 2)
- CMTM5 (CKLF like MARVEL transmembrane domain containing 5)
- CORO2B (coronin 2B)
- CTNND2 (catenin delta 2)
- DCLK2 (doublecortin like kinase 2)
- DENND5A (DENN domain containing 5A)
- DNAJC18 (DnaJ heat shock protein family (Hsp40) member C18)
- DNER (delta/notch like EGF repeat containing)
- EDNRB (endothelin receptor type B)
- EFR3B (EFR3 homolog B)
- FAM168A (family with sequence similarity 168 member A)
- FEZ1 (fasciculation and elongation protein zeta 1)
- FMN2 (formin 2)
- FYN (FYN proto-oncogene, Src family tyrosine kinase)
- GDF1 (growth differentiation factor 1)
- GNG7 (G protein subunit gamma 7)
- GPM6A (glycoprotein M6A)
- GPM6B (glycoprotein M6B)
- GPRC5B (G protein-coupled receptor class C group 5 member B)
- GRIK4 (glutamate ionotropic receptor kainate type subunit 4)
- IGSF11 (immunoglobulin superfamily member 11)
- KAT2B (lysine acetyltransferase 2B)
- KCNJ10 (potassium inwardly rectifying channel subfamily J member 10)
- KHDRBS3 (KH RNA binding domain containing, signal transduction associated 3)
- LSAMP (limbic system associated membrane protein)
- MAGI2 (membrane associated guanylate kinase, WW and PDZ domain containing 2)
- MDGA2 (MAM domain containing glycosylphosphatidylinositol anchor 2)
- MTSS2 (MTSS I-BAR domain containing 2)
- MYEF2 (myelin expression factor 2)
- NCAM1 (neural cell adhesion molecule 1)
- NES (nestin)
- NIM1K (NIM1 serine/threonine protein kinase)
- NLGN1 (neuroligin 1)
- NLGN3 (neuroligin 3)
- NUDT3 (nudix hydrolase 3)
- PCDHGA1 (protocadherin gamma subfamily A, 1)
- PCDHGA10 (protocadherin gamma subfamily A, 10)
- PCDHGA11 (protocadherin gamma subfamily A, 11)
- PCDHGA12 (protocadherin gamma subfamily A, 12)
- PCDHGA2 (protocadherin gamma subfamily A, 2)
- PCDHGA3 (protocadherin gamma subfamily A, 3)
- PCDHGA4 (protocadherin gamma subfamily A, 4)
- PCDHGA5 (protocadherin gamma subfamily A, 5)
- PCDHGA6 (protocadherin gamma subfamily A, 6)
- PCDHGA7 (protocadherin gamma subfamily A, 7)
- PCDHGA8 (protocadherin gamma subfamily A, 8)
- PCDHGA9 (protocadherin gamma subfamily A, 9)
- PCDHGB1 (protocadherin gamma subfamily B, 1)
- PCDHGB2 (protocadherin gamma subfamily B, 2)
- PCDHGB3 (protocadherin gamma subfamily B, 3)
- PCDHGB4 (protocadherin gamma subfamily B, 4)
- PCDHGB5 (protocadherin gamma subfamily B, 5)
- PCDHGB6 (protocadherin gamma subfamily B, 6)
- PCDHGB7 (protocadherin gamma subfamily B, 7)
- PCDHGC3 (protocadherin gamma subfamily C, 3)
- PCDHGC4 (protocadherin gamma subfamily C, 4)
- PCDHGC5 (protocadherin gamma subfamily C, 5)
- PEX12 (peroxisomal biogenesis factor 12)
- PHLPP1 (PH domain and leucine rich repeat protein phosphatase 1)
- PLEKHB1 (pleckstrin homology domain containing B1)
- POU3F2 (POU class 3 homeobox 2)
- PPP2R2B (protein phosphatase 2 regulatory subunit Bbeta)
- PTPRA (protein tyrosine phosphatase receptor type A)
- QKI (QKI, KH domain containing RNA binding)
- RAB41 (RAB41, member RAS oncogene family)
- RFTN2 (raftlin family member 2)
- RND2 (Rho family GTPase 2)
- SCRG1 (stimulator of chondrogenesis 1)
- SDC3 (syndecan 3)
- SEPTIN3 (septin 3)
- SHISA4 (shisa family member 4)
- SLC35F1 (solute carrier family 35 member F1)
- SLITRK2 (SLIT and NTRK like family member 2)
- SOX6 (SRY-box transcription factor 6)
- ST8SIA1 (ST8 alpha-N-acetyl-neuraminide alpha-2,8-sialyltransferase 1)
- SYT11 (synaptotagmin 11)
- TRIM9 (tripartite motif containing 9)
- TSC22D4 (TSC22 domain family member 4)
- TSPAN7 (tetraspanin 7)
- TTYH2 (tweety family member 2)
- TUBB2B (tubulin beta 2B class IIb)
- TYRO3 (TYRO3 protein tyrosine kinase)
- UBL3 (ubiquitin like 3)
- VXN (vexin)
- ZBTB47 (zinc finger and BTB domain containing 47)
- ZCCHC24 (zinc finger CCHC-type containing 24)
- ZNF843 (zinc finger protein 843)
- ZNF853 (zinc finger protein 853)
